# Inh L2 VIP SLC6A16, allen brain

Organism: Homo sapiens
Source: Human Reference Atlas ASCT+B tables
Organ: allen brain
References: Bakken, Trygve E et al. 2021. “Comparative Cellular Analysis of Motor Cortex in Human, Marmoset and Mouse.” Nature 598 (7879): 111–19. https://doi.org/10.1038/s41586-021-03465-8.; https://doi.org/10.1038/s41586-021-03465-8

Gene markers (2):
- KCNT2 (potassium sodium-activated channel subfamily T member 2)
- LOC105370456 (uncharacterized LOC105370456)

Located in: Primary motor cortex
